Organism: Homo sapiens
Source: CellMarker 2.0
Tissue: Blood
Condition: normal

Marker genes (6):
- KRT8 (keratin 8): experiment (PMID 35171685)
- pan-cytokeratin: experiment (PMID 32313004)
- KRT18 (keratin 18): experiment (PMID 35171685)
- KRT19 (keratin 19): experiment (PMID 35171685)
- EPCAM (epithelial cell adhesion molecule): experiment (PMID 32313004, 33491069); review (PMID 31319228)
- E-cadherin: experiment (PMID 32313004)

Cell type: Epithelial cell, Blood
Cell Ontology: CL:0000066
Papers: Circulating Hybrid Cells Join the Fray of Circulating Cellular Biomarkers. Cellular and molecular gastroenterology and hepatology 2019 (PMID 31319228) | Genetic characterization of a unique neuroendocrine transdifferentiation prostate circulating tumor cell-derived eXplant model. Nature communications 2020 (PMID 32313004) | Proficiency Testing to Assess Technical Performance for CTC-Processing and Detection Methods in CANCER-ID. Clinical chemistry 2021 (PMID 33491069) | Mapping the biogenesis of forward programmed megakaryocytes from induced pluripotent stem cells. Science advances 2022 (PMID 35171685)
